Gene list: RZZ complex
Species: Homo sapiens
Database: Enrichr library Jensen COMPARTMENTS
Set type: proteins located in a subcellular compartment
Resource: http://compartments.jensenlab.org/

Genes (20):
- CENPC (centromere protein C)
- CENPN (centromere protein N)
- CENPO (centromere protein O)
- BUB1 (BUB1 mitotic checkpoint serine/threonine kinase)
- CENPF (centromere protein F)
- CENPT (centromere protein T)
- BUB1B (BUB1 mitotic checkpoint serine/threonine kinase B)
- KNL1 (kinetochore scaffold 1)
- ZW10 (zw10 kinetochore protein)
- RINT1 (RAD50 interactor 1)
- ZNF787 (zinc finger protein 787)
- AURKB (aurora kinase B)
- BUB3 (BUB3 mitotic checkpoint protein)
- ZWINT (ZW10 interacting kinetochore protein)
- CENPI (centromere protein I)
- ITGB3BP (integrin subunit beta 3 binding protein)
- CDC27 (cell division cycle 27)
- CENPE (centromere protein E)
- ZWILCH (zwilch kinetochore protein)
- SPDL1 (spindle apparatus coiled-coil protein 1)
